ATF6-mediated unfolded protein response
Canis lupus familiaris, Gene Ontology annotations

The series of molecular signals mediated by the endoplasmic reticulum membrane stress sensor ATF6 (activating transcription factor 6). Begins with activation of ATF6 in response to endoplasmic reticulum (ER) stress, and ends with regulation of a downstream cellular process, e.g. transcription. Under conditions of endoplasmic reticulum stress, ATF6 translocates to the Golgi where it is processed by proteases to release a cytoplasmic domain (ATF6f), which operates as a transcriptional activator of many genes required to restore folding capacity.

Identifier: GO:0036500
Synonyms: activating transcription factor 6 signaling in unfolded protein response; ATF6 branch of UPR; endoplasmic reticulum unfolded protein response; ATF6 signaling; UPR signaling by ATF6 stress sensor
Parent terms: is a ER-nucleus signaling pathway; is a endoplasmic reticulum unfolded protein response
Aspect: biological process
Evidence codes: IEA electronic annotation

Genes annotated directly (1):
- MANF (mesencephalic astrocyte derived neurotrophic factor): involved in, IEA
